stage, prostate cancer
Homo sapiens, DisGeNET, all sources

UMLS: C0280280
Class: Neoplastic Process

Score below 0.1, mostly text-mined (58):
- KLK3 (kallikrein related peptidase 3)
- AR (androgen receptor)
- IL6 (interleukin 6)
- TP53 (tumor protein p53)
- ERG (ETS transcription factor ERG)
- FOLH1 (folate hydrolase 1)
- MET (MET proto-oncogene, receptor tyrosine kinase)
- TGFB1 (transforming growth factor beta 1)
- ALDH1A1 (aldehyde dehydrogenase 1 family member A1)
- ATM (ATM serine/threonine kinase)
- CAMP (cathelicidin antimicrobial peptide)
- CAV1 (caveolin 1)
- CYP3A5 (cytochrome P450 family 3 subfamily A member 5)
- CYP17A1 (cytochrome P450 family 17 subfamily A member 1)
- EZH2 (enhancer of zeste 2 polycomb repressive complex 2 subunit)
- F2R (coagulation factor II thrombin receptor)
- F3 (coagulation factor III, tissue factor)
- GABPA (GA binding protein transcription factor subunit alpha)
- GPER1 (G protein-coupled estrogen receptor 1)
- GSTP1 (glutathione S-transferase pi 1)
- IGF1 (insulin like growth factor 1)
- IL7 (interleukin 7)
- IL15 (interleukin 15)
- CD82 (CD82 molecule)
- EPCAM (epithelial cell adhesion molecule)
- MMP7 (matrix metallopeptidase 7)
- MSR1 (macrophage scavenger receptor 1)
- MYC (MYC proto-oncogene, bHLH transcription factor)
- NFE2L2 (NFE2 like bZIP transcription factor 2)
- PAK1 (p21 (RAC1) activated kinase 1)
- PLAG1 (PLAG1 zinc finger)
- PROS1 (protein S)
- PTGS2 (prostaglandin-endoperoxide synthase 2)
- SSTR5 (somatostatin receptor 5)
- TLR3 (toll like receptor 3)
- TRPS1 (transcriptional repressor GATA binding 1)
- VEGFA (vascular endothelial growth factor A)
- VIP (vasoactive intestinal peptide)
- AKR1C3 (aldo-keto reductase family 1 member C3)
- NR1I2 (nuclear receptor subfamily 1 group I member 2)
- NPEPPS (aminopeptidase puromycin sensitive)
- KLK4 (kallikrein related peptidase 4)
- AKR1A1 (aldo-keto reductase family 1 member A1)
- TUBA1B (tubulin alpha 1b)
- CAMKK2 (calcium/calmodulin dependent protein kinase kinase 2)
- PSAT1 (phosphoserine aminotransferase 1)
- PCA3 (prostate cancer associated 3)
- DCXR (dicarbonyl and L-xylulose reductase)
- NUSAP1 (nucleolar and spindle associated protein 1)
- EIF3L (eukaryotic translation initiation factor 3 subunit L)
- SELENOK (selenoprotein K)
- SLC52A2 (solute carrier family 52 member 2)
- CD276 (CD276 molecule)
- ARAP2 (ArfGAP with RhoGAP domain, ankyrin repeat and PH domain 2)
- ANKRD22 (ankyrin repeat domain 22)
- PWAR1 (Prader Willi/Angelman region RNA 1)
- NRG4 (neuregulin 4)
- LINC02605 (long independently transcribed non-coding RNA 2605)
